# negative regulation of actin nucleation

Organism: Canis lupus familiaris
Source: Gene Ontology annotations
Aspect: biological process
Evidence codes: IBA biological aspect of ancestor; IEA electronic annotation

Any process that stops, prevents, or reduces the frequency, rate or extent of actin nucleation, the initial step in the formation of an actin filament in which actin monomers combine to form a new filament.

Genes annotated directly (2):
- ARPIN (actin related protein 2/3 complex inhibitor): involved in, IEA; IBA
- CORO1A (coronin 1A): involved in, IEA

Further genes annotated to more specific terms (4):
- GMFG (glia maturation factor gamma)
- DNAI3 (dynein axonemal intermediate chain 3)
- GMFB (glia maturation factor beta)
- HIP1R (huntingtin interacting protein 1 related)

Identifier: GO:0051126
Synonyms: down regulation of actin nucleation; down-regulation of actin nucleation; downregulation of actin nucleation
Parent terms: is a regulation of actin nucleation; is a negative regulation of cytoskeleton organization; is a negative regulation of supramolecular fiber organization
Regulates: negatively regulates actin nucleation
Child terms with annotated genes: negative regulation of Arp2/3 complex-mediated actin nucleation (4)
